Disease: C syndrome
Species: Homo sapiens
Database: Rat Genome Database disease ontology annotations
Description: A syndrome characterized by trigonocephaly, psychomotor retardation, hypotonia, variable cardiac defects, redundant skin, and dysmorphic facial features that has material basis in heterozygous mutation in the CD96 gene on chromosome 3q13.1-q13.2.
Identifier: DOID:0111581
Synonyms: Opitz C trigonocephaly; Opitz trigonocephaly C syndrome; Opitz trigonocephaly syndrome; OTCS; trigonocephaly C syndrome; trigonocephaly syndrome
Parent terms: is a autosomal dominant disease; is a intellectual disability; is a syndrome; is a craniosynostosis; is a skin disease; is a Facies; is a Psychomotor Disorders
Evidence codes: IAGP association of genotype and phenotype

Genes annotated directly (1):
- CD96 (CD96 molecule): IAGP from ClinVar; IAGP from OMIM; IAGP from ClinVar PMID:16199547; 4 more
